# Single cell expression cluster 82: Dendritic cells - Antigen presentation

Organism: Homo sapiens
Source: Human Protein Atlas

Genes (172):
ANKRD33B APPL1 ASMTL BATF3 BIRC3 BTN2A2 C1orf54 CCL13 CCL17 CCL22 CCL3L3 CCR7 CD1A CD1B CD1C CD1E CD207 CD274 CD40 CD74 CD80 CD83 CD86 CERS6 CHMP1B
CIITA CLEC10A CLEC4F CLEC5A CLEC9A CLIC2 CLIP2 CMTM6 CPVL CSF2RA CST3 CXCL9 CYLD CYRIA CYTH1 DCAF6 DEXI DYNC1LI1 EDEM1 EMP3 ENOX1 ENOX2 ENSG00000142539 ENSG00000248235 EPSTI1
ERICH1 ETV3 ETV3L EXO5 FARP2 FBRSL1 FCER1A FCGR2B FNBP1 FOXN2 FPR3 FSCN1 GCSAM GDI2 GNA12 GNA13 GPAT3 GPR137B GPR157 GPR31 GPR33 GRSF1 HLA-DMA HLA-DMB HLA-DPA1
HLA-DPB1 HLA-DQA1 HLA-DQA2 HLA-DQB1 HLA-DQB2 HLA-DRA HLA-DRB1 HLA-DRB5 HMSD ICOSLG ID2 IL12B IL15 IL22RA2 IL23A IL4I1 INPP5F INSIG1 INSM2 ITPRIPL2 KCNK6 KDM2B KRTAP19-4 LCE1A LYRM4
MALT1 MAP3K14 MB21D2 MCOLN2 NAV1 NRG2 NRP2 NUB1 NUBP1 NUBPL OCM2 OCSTAMP OGFRL1 OR10K2 OR11H4 OR13F1 OR2K2 PLEKHM3 POGLUT1 POMK PPAN-P2RY11 PPT1 PTPN1 RAB12 RAB7B
RFPL4A RFPL4AL1 RFTN1 RFX5 RIMBP3 RNASE6 S100B SCN11A SGK1 SLAMF8 SLAMF9 SLC41A2 SLC9A7 SNX3 SNX8 SPECC1 STARD7 STK4 SYMPK SYNGR2 TAMALIN TAS1R2 TBC1D22A TBC1D8 TBC1D9
TCHHL1 TCOF1 TCTN3 TENT4A TIFAB TMSB4X TNFSF18 TRAF1 TRAF6 TRAV18 TTYH2 TVP23A UBD UPF2 UTF1 UVRAG VOPP1 VWCE WDFY4 ZBTB10 ZMIZ2 ZNF878
